Cadmium Poisoning
Homo sapiens, Harmonizome dataset CTD Gene-Disease Associations

Link: http://ctdbase.org/detail.go?type=disease&acc=MESH:D002105
Set type: disease
Association: gene-disease associations by manual literature curation
Measurement: association by literature curation

Genes (40):
GPX4, SELENOP, HTT, MT1G, ALDH6A1, PTHLH, IL33R, MSH2, HSPA4, CYCS, MTHFD2L, EDN1, BNIP3, MYL12A, LDHA, STMN1, NPPB, DNMT1, ACHE, EIF4EBP1, NUPR1, IKBKB, ENO1, RAPGEF2, RBM12,
UCP2, SQSTM1, TYMS, UBE2D2, FTCD, SPINK1, ACADSB, CLGN, ALB, GLRA1, SLC2A1, CACYBP, SERPINA6, EIF3A, GAPDH
